Organism: Homo sapiens
Source: Harmonizome dataset TargetScan Predicted Nonconserved microRNA Targets
Set type: microRNA
Association: target gene-microRNA associations predicted using nonconserved miRNA seed sequences
Measurement: association by computational motif search

Genes (129):
- PRR23A (proline rich 23A)
- ZBP1 (Z-DNA binding protein 1)
- ESR2 (estrogen receptor 2)
- ARG2 (arginase 2)
- ZCCHC9 (zinc finger CCHC-type containing 9)
- VIRMA (vir like m6A methyltransferase associated)
- PARS2 (prolyl-tRNA synthetase 2, mitochondrial)
- SIGLEC14 (sialic acid binding Ig like lectin 14)
- CYP4F2 (cytochrome P450 family 4 subfamily F member 2)
- TNFSF10 (TNF superfamily member 10)
- ABT1 (activator of basal transcription 1)
- PLPP5 (phospholipid phosphatase 5)
- ATG10 (autophagy related 10)
- FMO4 (flavin containing dimethylaniline monoxygenase 4)
- POLQ (DNA polymerase theta)
- ZNF343 (zinc finger protein 343)
- ZNF215 (zinc finger protein 215)
- IL22RA1 (interleukin 22 receptor subunit alpha 1)
- PUS7L (pseudouridine synthase 7 like)
- C18ORF21
- ZNF10 (zinc finger protein 10)
- ZNF792 (zinc finger protein 792)
- ZNF763 (zinc finger protein 763)
- POM121L12 (POM121 transmembrane nucleoporin like 12)
- FAM20A (FAM20A golgi associated secretory pathway pseudokinase)
- RPL36A (ribosomal protein L36a)
- SIGLEC5 (sialic acid binding Ig like lectin 5)
- DDTL (D-dopachrome tautomerase like)
- RBM19 (RNA binding motif protein 19)
- TSEN34 (tRNA splicing endonuclease subunit 34)
- CTPS2 (CTP synthase 2)
- STAG3 (STAG3 cohesin complex component)
- LHCGR (luteinizing hormone/choriogonadotropin receptor)
- TMEM144 (transmembrane protein 144)
- ST7L (suppression of tumorigenicity 7 like)
- PLA2G2F (phospholipase A2 group IIF)
- BTN2A1 (butyrophilin subfamily 2 member A1)
- RMI2 (RecQ mediated genome instability 2)
- DOK3 (docking protein 3)
- CRTAM (cytotoxic and regulatory T cell molecule)
- SSX4 (SSX family member 4)
- SSX5 (SSX family member 5)
- AMACR (alpha-methylacyl-CoA racemase)
- SSX4B (SSX family member 4B)
- SDR42E1 (short chain dehydrogenase/reductase family 42E, member 1)
- MRM1 (mitochondrial rRNA methyltransferase 1)
- STARD4 (StAR related lipid transfer domain containing 4)
- IFT80 (intraflagellar transport 80)
- MUC4 (mucin 4, cell surface associated)
- RFT1 (RFT1 glycolipid translocator homolog)
- PKD1L2 (polycystin 1 like 2 (gene/pseudogene))
- SSX7 (SSX family member 7)
- SLC25A40 (solute carrier family 25 member 40)
- RGPD6 (RANBP2 like and GRIP domain containing 6)
- AGXT2 (alanine--glyoxylate aminotransferase 2)
- VPS33A (VPS33A core subunit of CORVET and HOPS complexes)
- PARP16 (poly(ADP-ribose) polymerase family member 16)
- RGPD8 (RANBP2 like and GRIP domain containing 8)
- RGPD5 (RANBP2 like and GRIP domain containing 5)
- CD80 (CD80 molecule)
- SPRYD7 (SPRY domain containing 7)
- FNDC9 (fibronectin type III domain containing 9)
- ZNF587 (zinc finger protein 587)
- MMS22L (MMS22 like, DNA repair protein)
- H2BC18 (H2B clustered histone 18)
- GPIHBP1 (glycosylphosphatidylinositol anchored high density lipoprotein binding protein 1)
- ROBO4 (roundabout guidance receptor 4)
- RPL34 (ribosomal protein L34)
- DIP2A (DIP2 acetate--CoA ligase A)
- TRMT10A (tRNA methyltransferase 10A)
- KIF27 (kinesin family member 27)
- MC2R (melanocortin 2 receptor)
- TEPSIN (TEPSIN adaptor related protein complex 4 accessory protein)
- DYNC2LI1 (dynein cytoplasmic 2 light intermediate chain 1)
- ZNF268 (zinc finger protein 268)
- FBXW4 (F-box and WD repeat domain containing 4)
- XG (Xg glycoprotein (Xg blood group))
- DARS2 (aspartyl-tRNA synthetase 2, mitochondrial)
- PRIM2 (DNA primase subunit 2)
- C3orf38 (chromosome 3 open reading frame 38)
- ZC3HAV1 (zinc finger CCCH-type containing, antiviral 1)
- ZNF417 (zinc finger protein 417)
- KRT5 (keratin 5)
- PABIR3 (PABIR family member 3)
- BLOC1S1 (biogenesis of lysosomal organelles complex 1 subunit 1)
- ODF2L (outer dense fiber of sperm tails 2 like)
- TMEM132E-DT (TMEM132E divergent transcript)
- AGBL1 (AGBL carboxypeptidase 1)
- UGT3A1 (UDP glycosyltransferase family 3 member A1)
- STARD9 (StAR related lipid transfer domain containing 9)
- NUGGC (nuclear GTPase, germinal center associated)
- USB1 (U6 snRNA biogenesis phosphodiesterase 1)
- NOTCH2NLA (notch 2 N-terminal like A)
- MAN2A2 (mannosidase alpha class 2A member 2)
- PLCXD1 (phosphatidylinositol specific phospholipase C X domain containing 1)
- NAT14 (N-acetyltransferase 14 (putative))
- DAPK2 (death associated protein kinase 2)
- RSKR (ribosomal protein S6 kinase related)
- SUOX (sulfite oxidase)
- CASZ1 (castor zinc finger 1)
- ACTMAP (actin maturation protease)
- NUDT15 (nudix hydrolase 15)
- ZNF577 (zinc finger protein 577)
- CCL16 (C-C motif chemokine ligand 16)
- H6PD (hexose-6-phosphate dehydrogenase/glucose 1-dehydrogenase)
- ABHD14B (abhydrolase domain containing 14B)
- WDR73 (WD repeat domain 73)
- TEKT4P2 (tektin 4 pseudogene 2)
- SMARCAD1 (SNF2 related chromatin remodeling ATPase with DExD box 1)
- CDIN1 (CDAN1 interacting nuclease 1)
- FMO2 (flavin containing dimethylaniline monoxygenase 2)
- CDKAL1 (CDKAL1 threonylcarbamoyladenosine tRNA methylthiotransferase)
- TMEM167A (transmembrane protein 167A)
- DCN (decorin)
- SLC35A2 (solute carrier family 35 member A2)
- DTX3L (deltex E3 ubiquitin ligase 3L)
- RFWD3 (ring finger and WD repeat domain 3)
- TFEC (transcription factor EC)
- ANAPC13 (anaphase promoting complex subunit 13)
- RBM12B (RNA binding motif protein 12B)
- PDLIM7 (PDZ and LIM domain 7)
- PLGLB1 (plasminogen like B1)
- CDH1 (cadherin 1)
- AURKA (aurora kinase A)
- GPAT3 (glycerol-3-phosphate acyltransferase 3)
- HNRNPUL1 (heterogeneous nuclear ribonucleoprotein U like 1)
- PLGLB2 (plasminogen like B2)
- GOLGA6L9 (golgin A6 family like 9)
- EMB (embigin)

Gene list: hsa-let-7c
microRNA let-7c. microRNAs (miRNAs) are short (20-24 nt) non-coding RNAs that are involved in post-transcriptional regulation of gene expression in multicellular organisms by affecting both the stability and translation of mRNAs. miRNAs are transcribed by RNA polymerase II as part of capped and polyadenylated primary transcripts (pri-miRNAs) that can be either protein-coding or non-coding. The primary transcript is cleaved by the Drosha ribonuclease III enzyme to produce an approximately 70-nt stem-loop precursor miRNA (pre-miRNA), which is further cleaved by the cytoplasmic Dicer ribonuclease to generate the mature miRNA and antisense miRNA star (miRNA*) products. The mature miRNA is incorporated into a RNA-induced silencing complex (RISC), which recognizes target mRNAs through imperfect base pairing with the miRNA and most commonly results in translational inhibition or destabilization of the target mRNA. The RefSeq represents the predicted microRNA stem-loop. [provided by RefSeq, Sep 2009] (NCBI Entrez Gene Database, 406885)
Link: http://www.targetscan.org/cgi-bin/targetscan/vert_70/targetscan.cgi?mirg=hsa-let-7c
